Gene list: Cancer Cell Bone Marrow Human
Species: Homo sapiens
Database: Enrichr library CellMarker 2024
Set type: marker genes of a cell type
Resource: http://bio-bigdata.hrbmu.edu.cn/CellMarker/

Genes (15):
CD5, TNFRSF17, SLAMF7, CD38, OLIG3, HJURP, PCSK9, CD4, ZIC1, CD33, MS4A1, PDE1C, IFITM1, SDC1, PAX6
